# hematopoietic stem cell migration to bone marrow

Organism: Bos taurus
Source: Gene Ontology annotations
Aspect: biological process
Evidence codes: IEA electronic annotation

The orderly movement of a hematopoietic stem cell into the bone marrow, and its subsequent positioning within defined functional compartments in that microenvironment. A hematopoietic stem cell is a cell from which all cells of the lymphoid and myeloid lineages develop, including blood cells and cells of the immune system.

Genes annotated directly (1):
- JAM2 (junctional adhesion molecule 2): involved in, IEA

Identifier: GO:0097241
Synonyms: hemopoietic stem cell migration to bone marrow
Parent terms: is a hematopoietic stem cell migration
